MYO19
Homo sapiens, miEAA, NPInter mature

microRNAs (36):
- hsa-miR-221-3p
- hsa-miR-195-3p
- hsa-miR-16-1-3p
- hsa-miR-135b-5p
- hsa-miR-505-3p
- hsa-miR-377-3p
- hsa-miR-29b-2-5p
- hsa-miR-501-3p
- hsa-miR-129-2-3p
- hsa-miR-338-3p
- hsa-miR-342-3p
- hsa-miR-10b-3p
- hsa-miR-376c-3p
- hsa-miR-665
- hsa-miR-491-3p
- hsa-miR-103a-2-5p
- hsa-miR-6835-3p
- hsa-miR-125b-5p
- hsa-miR-502-5p
- hsa-miR-346
- hsa-miR-296-3p
- hsa-miR-186-3p
- hsa-miR-503-3p
- hsa-miR-10a-3p
- hsa-miR-424-5p
- hsa-miR-15b-5p
- hsa-miR-423-5p
- hsa-miR-543
- hsa-miR-29a-5p
- hsa-miR-582-3p
- hsa-miR-409-5p
- hsa-miR-615-3p
- hsa-miR-497-3p
- hsa-miR-129-5p
- hsa-miR-370-3p
- hsa-miR-874-3p
